Organism: Homo sapiens
Source: ChEA3 tissue library, hematopoietic
Content: genes co-expressed with the factor in samples of this tissue

Co-expressed genes (300):
RP11-761B3.1, AP001258.5, RP11-767N6.2, RPS27P16, MARK2P8, HORMAD1, RPL35AP35, NR2C1, AL049758.2, RP11-58C22.1, DTX2P1, NUP205, BBIP1, GEMIN2, AC009945.4, NGFR, RP13-88F20.1, AC138517.4, CTD-2336H13.1, RP11-452K12.6, RP11-144O23.22, FAM174A, DHX8, AC104651.3, FAM81A,
RP11-438N5.4, NEK2P2, VAX1, AC098828.3, DIRC3, RBMX2P1, RTCA, GPHRA, ANKRD6, ACTG1P1, ANKRD20A18P, HSPA14, PLPP7, ZNF549, TRIM60P11Y, RP11-803B1.2, RPL35AP32, GABRA3, YWHAEP5, SDHCP3, RP5-891H21.5, ATP5PBP5, TNFSF14, RPL30P13, MTCO3P42,
INTS6, RPS6P12, RP11-702H23.2, RADX, ZNF969P, NRBF2P4, RP11-82O19.2, FAM76A, TBC1D26, PDE3B, RP11-368M16.3, TEX29, RP1-164L12.1, DONSON, RP13-130D24.1, KIRREL3, RPS17P13, TRBV5-6, ERGIC2, EOGT, SPDEF, CLDN22, PSMC1P11, FNTAP2, PM20D1,
DRAXIN, ABCF2P2, OR1L1, TNNT2, KCNIP1, CDK5RAP2, SPRED3, TSLIG1, SAA2, RP11-70F11.2, RP4-654H19.2, SULT2A1, DNAAF9, RAD51D, SLC30A5, VRTN, CHRNA7, MAPT, RNF170, SETP2, FER1L4, RP1-296G17.3, RPL6P8, NSMAF, DMBT1L1,
SLC29A4, MKRN3, BDP1, SPAM1, ZNF860, ZIM3, GIPR, AKR1B10P2, TMA16, SNAPC5, IQANK1, KRT18P59, RPL23AP16, GPR137C, ANKRD12, PTK6, ZNF527, PPIE, RP11-278L15.7, ZNF578, ZNF260, MTCYBP14, PCDHB11, AC009238.6, CCDC40,
PRR5, CCNYL1, REST, ZNF75BP, ENOSF1, PNPLA1, GGT6, BECN1, CCDC38, ZNF587, NOTCH4, ADAM29, SYNPO2L, TRIM69, TMPO, RAB39A, LAYN, ATXN2, SLC35E4, ZNF266, CFTR, MTCH2, CENPC, FBLN7, ZDHHC8BP,
MOGAT3, RP11-1217F2.19, CYP17A1, TBCCD1, ATP1B4, KRT10-AS1, RP11-2I17.1, FGF22, NIPAL1, CTD-2381F24.1, ALG1L11P, DENND2A, VPS35L, TCF23, TSEN34, RPL21P122, LCTL, CYP1A2, PFKFB2, HOXA2, RP4-657E11.10, RP11-15G8.1, CATSPERQ, RP11-617J18.1, DGKQ,
FUT2, PEX2, TRAJ35, C1QTNF6, HAMP, UGT8, TOP6BL, RP11-339B9.1, C3orf49, MAS1, RP11-325P15.2, BLOC1S2P1, YWHAQP5, VSTM4, SETP3, CTD-2521M24.13, NOXO1, FLJ42102, RP11-216N21.2, C2orf15, CTD-2021A8.3, TRBJ1-1, PAK3, PIGR, AC055733.1,
SLC30A8, ADGRG2, DDX10, FABP7, KLC3, DCAF12L2, RP4-612C19.2, FER1L5, OR13I1P, FRG2, PGBD5, CCDC142, CHST6, ZNF583, C1DP1, PLA2G4C, AL596220.1, PYGM, CTC-454I21.3, SLC51A, RP1-34L19.1, AS3MT, DAND5, CDKL5, AC012454.4,
SSTR2, HRH4, KCNK3, A1BG, MISO1, PCDHA9, ZFAND2B, CHST5, SETP16, RP4-603I14.3, C10orf95, SRSF10P1, LY6G5C, ACOXL, C3orf70, SCAF11, LAMB4, AARD, TTC16, INGX, SLC30A2, TCEAL1, FAM151B, ZNF382, SMIM11B,
SLC28A2, AC079250.1, LRRC74BNL, SLC25A45, CA6, ODAPH, RPS3AP6, SYCP1, HCAR1, MT1CP, CTD-2192J16.15, GPATCH11, KIAA1958, PDE5A, DACT3, MOBP, GPR83, DHODH, C2orf92, HTR3B, CCR4, IKZF2, FAM197Y7, STMND1, SLC5A1,
RP4-791K14.2, ZNF221, ZDHHC21, TMEM38A, GDNF, TYRO3, LEP, RP11-1223D19.5, HOGA1, PRMT9, TRMT10B, RSPH10B2, CTA-215D11.4, CELA2A, UNC93B4, PRELP, FABP5P4, AC083899.1, TMEM130, PDLIM2, TFAP4, DFFB, SLC1A6, AP4S1, SPAG16

Transcription factor: ZNF552 (zinc finger protein 552)
